Organism: Rattus norvegicus
Source: SMPDB, Enrichment Map gene sets
Note: members projected from human orthologs

Genes (39):
- Tpm2 (tropomyosin 2)
- Atp1a3 (ATPase Na+/K+ transporting subunit alpha 3)
- Cacna2d2 (calcium voltage-gated channel auxiliary subunit alpha2delta 2)
- Kcnj8 (potassium inwardly-rectifying channel, subfamily J, member 8)
- Abcc9 (ATP binding cassette subfamily C member 9)
- Kcne2 (potassium voltage-gated channel subfamily E regulatory subunit 2)
- Atp1b3 (ATPase Na+/K+ transporting subunit beta 3)
- Kcnq1 (potassium voltage-gated channel subfamily Q member 1)
- Abcc8 (ATP binding cassette subfamily C member 8)
- Atp1a4 (ATPase Na+/K+ transporting subunit alpha 4)
- Snta1 (syntrophin, alpha 1)
- Kcne1 (potassium voltage-gated channel subfamily E regulatory subunit 1)
- Kcnj5 (potassium inwardly-rectifying channel, subfamily J, member 5)
- Atp1b1 (ATPase Na+/K+ transporting subunit beta 1)
- Kcnj2 (potassium inwardly-rectifying channel, subfamily J, member 2)
- Atp1a2 (ATPase Na+/K+ transporting subunit alpha 2)
- Kcnj3 (potassium inwardly-rectifying channel, subfamily J, member 3)
- Atp2a2 (ATPase sarcoplasmic/endoplasmic reticulum Ca2+ transporting 2)
- Kcnd3 (potassium voltage-gated channel subfamily D member 3)
- Kcnj11 (potassium inwardly-rectifying channel, subfamily J, member 11)
- Adrb1 (adrenoceptor beta 1)
- Kcna5 (potassium voltage-gated channel subfamily A member 5)
- Cacna1h (calcium voltage-gated channel subunit alpha1 H)
- Kcnk1 (potassium two pore domain channel subfamily K member 1)
- Sntb1 (syntrophin, beta 1)
- Hcn4 (hyperpolarization activated cyclic nucleotide-gated potassium channel 4)
- Prkaca (protein kinase cAMP-activated catalytic subunit alpha)
- Atp1b2 (ATPase Na+/K+ transporting subunit beta 2)
- Cacnb1 (calcium voltage-gated channel auxiliary subunit beta 1)
- Fxyd2 (FXYD domain-containing ion transport regulator 2)
- Kcnh2 (potassium voltage-gated channel subfamily H member 2)
- Cacna1c (calcium voltage-gated channel subunit alpha1 C)
- Atp1a1 (ATPase Na+/K+ transporting subunit alpha 1)
- Chrm2 (cholinergic receptor, muscarinic 2)
- Cacna1g (calcium voltage-gated channel subunit alpha1 G)
- Kcnj4 (potassium inwardly-rectifying channel, subfamily J, member 4)
- Scn5a (sodium voltage-gated channel alpha subunit 5)
- Dlg1 (discs large MAGUK scaffold protein 1)
- Slc8a1 (solute carrier family 8 member A1)

Pathway: Diltiazem Action Pathway
Identifier: SMP0000359
